positive regulation of protein serine/threonine kinase activity
Canis lupus familiaris, Gene Ontology annotations

Any process that increases the rate, frequency, or extent of protein serine/threonine kinase activity.

Identifier: GO:0071902
Parent terms: is a positive regulation of protein kinase activity; is a regulation of protein serine/threonine kinase activity
Child terms with annotated genes: positive regulation of MAP kinase activity (1); positive regulation of cAMP-dependent protein kinase activity (1)
Aspect: biological process
Evidence codes: ISS sequence or structural similarity

Genes annotated directly (1):
- RHOA (ras homolog family member A): involved in, ISS

Further genes annotated to more specific terms (2):
PDGFB, RAPGEF2
